Organism: Mus musculus
Source: MSigDB 2026.2.Mm, GO molecular function

Members (5):
- Anxa7 (annexin A7)
- Atl1 (atlastin GTPase 1)
- Atl2 (atlastin GTPase 2)
- Atl3 (atlastin GTPase 3)
- Opa1 (OPA1, mitochondrial dynamin like GTPase)

Gene set: GOMF_GTPASE_DEPENDENT_FUSOGENIC_ACTIVITY
GTPase-dependent fusogenic activity
Exact source: GO:0140523
